Organism: Macaca mulatta
Source: Gene Ontology annotations
Aspect: biological process
Evidence codes: IEA electronic annotation

Genes annotated directly: involved in, IEA (6):
- CD300LF (CD300 molecule like family member f)
- SMURF1 (SMAD specific E3 ubiquitin protein ligase 1)
- TGFB1 (transforming growth factor beta 1)
- CD300A (CD300a molecule)
- SMURF2 (SMAD specific E3 ubiquitin protein ligase 2)
- SMAD6 (SMAD family member 6)

GO term: negative regulation of MyD88-dependent toll-like receptor signaling pathway
Any process that stops, prevents, or reduces the frequency, rate, or extent of MyD88-dependent toll-like receptor signaling pathway.
Identifier: GO:0034125
Synonyms: negative regulation of MyD88-dependent TLR signaling pathway; negative regulation of MyD88-dependent toll-like receptor signalling pathway
Parent terms: is a negative regulation of toll-like receptor signaling pathway; is a regulation of MyD88-dependent toll-like receptor signaling pathway
Regulates: negatively regulates MyD88-dependent toll-like receptor signaling pathway
